CX3CL1 (Homo sapiens): relations recorded in MSigDB transcription factor motif sets

CX3CL1 has its expression controlled by EGR2; EGR4; ESRRA; GCM1; MAZ; MIF; NFIL3; RFX1; RORA; RXRB; SF1; SPI1; SRF.